Organism: Mus musculus
Source: miEAA, miRWalk Diseases mature

microRNAs (1):
- mmu-miR-140-5p

microRNA set: Congenital Abnormalities
